Organism: Homo sapiens
Source: Enrichr library Rummagene kinases
Set type: gene sets mined from supplementary tables of open-access papers
Resource: https://rummagene.com/

Genes (33):
- PAX5 (paired box 5)
- SETD2 (SET domain containing 2, histone lysine methyltransferase)
- CDKN2A (cyclin dependent kinase inhibitor 2A)
- STAT3 (signal transducer and activator of transcription 3)
- CACNA1E (calcium voltage-gated channel subunit alpha1 E)
- DKC1 (dyskerin pseudouridine synthase 1)
- FGFR1 (fibroblast growth factor receptor 1)
- TPMT (thiopurine S-methyltransferase)
- NR3C1 (nuclear receptor subfamily 3 group C member 1)
- ID3 (inhibitor of DNA binding 3)
- SLCO1B1 (solute carrier organic anion transporter family member 1B1)
- SOX11 (SRY-box transcription factor 11)
- MPL (MPL proto-oncogene, thrombopoietin receptor)
- RRM2 (ribonucleotide reductase regulatory subunit M2)
- CYP3A5 (cytochrome P450 family 3 subfamily A member 5)
- EGR2 (early growth response 2)
- CREBBP (CREB binding lysine acetyltransferase)
- KDM6B (lysine demethylase 6B)
- BCOR (BCL6 corepressor)
- CUX1 (cut like homeobox 1)
- PRPF8 (pre-mRNA processing factor 8)
- ASXL2 (ASXL transcriptional regulator 2)
- SLCO1B3 (solute carrier organic anion transporter family member 1B3)
- ETV6 (ETS variant transcription factor 6)
- NF2 (NF2, moesin-ezrin-radixin like (MERLIN) tumor suppressor)
- MACF1 (microtubule actin crosslinking factor 1)
- RIT1 (Ras like without CAAX 1)
- CCND3 (cyclin D3)
- USP7 (ubiquitin specific peptidase 7)
- GNA13 (G protein subunit alpha 13)
- PIK3R1 (phosphoinositide-3-kinase regulatory subunit 1)
- IRF4 (interferon regulatory factor 4)
- SLCO1B7 (solute carrier organic anion transporter family member 1B7 (putative))

Gene list: PMC8415912-DataSheet 1.docx-0-AKT3 AKT3
Study: PMC8415912
